Organism: Schizosaccharomyces pombe
Source: PomBase single-locus phenotype annotations

Genes whose perturbation gives this phenotype (1):
- upf2: upf2delta (deletion, transcript expression level) PMID:11073994; upf2-4GH1,2 (amino_acid_mutation, Not assayed or wild type, transcript expression level) PMID:11073994

Phenotype: abolished nonsense-mediated decay
A cellular process phenotype observed in the vegetative growth phase of the life cycle in which the degradation of messenger RNA (mRNA) molecules that contain nonsense mutations does not occur.
Identifier: FYPO:0003918
Synonyms: abolished NMD; abolished nonsense-mediated decay during vegetative growth; abolished nuclear-transcribed mRNA catabolic process, nonsense-mediated decay; nonsense-mediated decay abolished
Parent terms: is a abnormal nonsense-mediated decay
